Organism: Mus musculus
Source: MSigDB 2026.2.Mm, Mammalian Phenotype Ontology

Members (35):
Atp7a Cav2 Chd4 Des Dmd Dnm2 Dysf Elmo2 Fkrp Gas7 Itga7 Magel2 Mmp14 Mstn Myf5 Myh4 Myoz1 Nr1d1 Obscn Pabpn1 Pacsin3 Pik3r1 Pla2g4a Plec Ppp3ca
Scn4a Sgcg Smn1 Stac3 Synm Tbc1d7 Tmem182 Tnnt1 Trim55 Trim63

Gene list: MP_INCREASED_SKELETAL_MUSCLE_FIBER_SIZE
increase in the size of the large multinucleated cells that make up the skeletal muscles
Exact source: MP:0009399
